Organism: Caenorhabditis elegans
Source: WormEnrichr library GO Biological Process AutoRIF
Set type: genes linked to the term through PubMed papers that mention both

Genes (56):
cup-5 gpx-4 gcs-1 Y94H6A.7 rho-1 ced-13 sod-5 hsp-4 mtl-2 ctl-1 unc-43 mev-1 rol-6 mlc-1 oxi-1 npr-1 hsf-1 gpx-3 age-1 sek-1 rpl-18 gpx-6 ndx-1 skn-1 isp-1
ced-9 eat-2 clk-2 gst-4 hsp-70 hsp-12.3 gcy-22 CYTB iff-1 daf-2 daf-16 eya-1 sod-3 lsd-1 mth-1 tin-9.1 hsp-6 nmr-1 atfs-1 B0280.11 hif-1 mek-1 ctl-2 osr-1 gcy-5
prdx-3 nuo-6 gas-1 sir-2.1 hsp-16.2 ctl-3

Gene set: response to superoxide (GO:0000303)
